microRNA set: Capn2
Species: Mus musculus
Database: miEAA, miRTarBase mature

microRNAs (2):
mmu-miR-17-5p, mmu-miR-297a-5p
